Organism: Mus musculus
Source: MSigDB 2026.2.Mm, Mammalian Phenotype Ontology

Members (20):
Dmd Cacna1s Actn3 Tmem241 Slc6a8 Cox7a2l Mss51 Chst14 Cacna1c Calm1 Ppard Pygm Eef1d Sgcd Kcnj11 Gyg1 Cap2 Cd163 Slc25a25 Hba-a1

Gene list: MP_ABNORMAL_AEROBIC_FITNESS
any change in the metabolism resulting in an altered ability to do physical work; for example, alterations in running capacity
Exact source: MP:0000348
